Set: amyloid
Organism: Homo sapiens
Source: Harmonizome dataset Phosphosite Textmining Biological Term Annotations
Set type: biological term
Association: protein-biological term associations by occurrence of biological term in abstracts of publications describing phosphosite on protein
Measurement: association by text-mining

Genes (67):
- APBA2 (amyloid beta precursor protein binding family A member 2)
- GSK3A (glycogen synthase kinase 3 alpha)
- CDK5 (cyclin dependent kinase 5)
- PDX1 (pancreatic and duodenal homeobox 1)
- IKBKB (inhibitor of nuclear factor kappa B kinase subunit beta)
- MAPK8 (mitogen-activated protein kinase 8)
- MAPK9 (mitogen-activated protein kinase 9)
- PTK2 (protein tyrosine kinase 2)
- PXN (paxillin)
- SORL1 (sortilin related receptor 1)
- CAMK2B (calcium/calmodulin dependent protein kinase II beta)
- BAD (BCL2 associated agonist of cell death)
- RELA (RELA proto-oncogene, NF-kB subunit)
- BACE1 (beta-secretase 1)
- APLP1 (amyloid beta precursor like protein 1)
- PPP2CA (protein phosphatase 2 catalytic subunit alpha)
- APBB1 (amyloid beta precursor protein binding family B member 1)
- CAMK2A (calcium/calmodulin dependent protein kinase II alpha)
- LRP1 (LDL receptor related protein 1)
- APOE (apolipoprotein E)
- SYN1 (synapsin I)
- CDK5R1 (cyclin dependent kinase 5 regulatory subunit 1)
- NCSTN (nicastrin)
- ERBB2 (erb-b2 receptor tyrosine kinase 2)
- HTT (huntingtin)
- SHC1 (SHC adaptor protein 1)
- FOXO1 (forkhead box O1)
- MAPK14 (mitogen-activated protein kinase 14)
- CPEB1 (cytoplasmic polyadenylation element binding protein 1)
- RAF1 (Raf-1 proto-oncogene, serine/threonine kinase)
- KAT5 (lysine acetyltransferase 5)
- TP73 (tumor protein p73)
- GRIA1 (glutamate ionotropic receptor AMPA type subunit 1)
- MAPK3 (mitogen-activated protein kinase 3)
- CDK1 (cyclin dependent kinase 1)
- GSK3B (glycogen synthase kinase 3 beta)
- CREB1 (cAMP responsive element binding protein 1)
- SRC (SRC proto-oncogene, non-receptor tyrosine kinase)
- SYN2 (synapsin II)
- STAT3 (signal transducer and activator of transcription 3)
- MDM4 (MDM4 regulator of p53)
- PTPN5 (protein tyrosine phosphatase non-receptor type 5)
- MAPT (microtubule associated protein tau)
- H2AX (H2A.X variant histone)
- FOXO3 (forkhead box O3)
- PSEN1 (presenilin 1)
- MAPK1 (mitogen-activated protein kinase 1)
- GRIA2 (glutamate ionotropic receptor AMPA type subunit 2)
- STXBP1 (syntaxin binding protein 1)
- ADRB2 (adrenoceptor beta 2)
- SYN3 (synapsin III)
- MAZ (MYC associated zinc finger protein)
- PSEN2 (presenilin 2)
- DPYSL2 (dihydropyrimidinase like 2)
- GRIN2B (glutamate ionotropic receptor NMDA type subunit 2B)
- CHUK (component of inhibitor of nuclear factor kappa B kinase complex)
- INSR (insulin receptor)
- NFKBIA (NFKB inhibitor alpha)
- MAPK8IP1 (mitogen-activated protein kinase 8 interacting protein 1)
- CRYAB (crystallin alpha B)
- APLP2 (amyloid beta precursor like protein 2)
- ADAM17 (ADAM metallopeptidase domain 17)
- CTNNB1 (catenin beta 1)
- APP (amyloid beta precursor protein)
- APOA1 (apolipoprotein A1)
- TAB2 (TGF-beta activated kinase 1 (MAP3K7) binding protein 2)
- AKT1 (AKT serine/threonine kinase 1)
